# negative regulation of non-canonical inflammasome complex assembly

Organism: Gallus gallus
Source: Gene Ontology annotations
Aspect: biological process
Evidence codes: IEA electronic annotation

Any process that stops, prevents or reduces the frequency, rate or extent of non-canonical inflammasome complex assembly.

Genes annotated directly (1):
- OGT (O-linked N-acetylglucosamine (GlcNAc) transferase): involved in, IEA

Identifier: GO:0160076
Parent terms: is a negative regulation of protein-containing complex assembly; part of negative regulation of inflammasome-mediated signaling pathway
Regulates: negatively regulates non-canonical inflammasome complex assembly
